# very long-chain fatty acid biosynthetic process

Organism: Saccharomyces cerevisiae S288C
Source: Gene Ontology annotations
Aspect: biological process
Evidence codes: IBA biological aspect of ancestor; IMP mutant phenotype; RCA reviewed computational analysis

The chemical reactions and pathways resulting in the formation of a very long-chain fatty acid. A very long-chain fatty acid has an aliphatic tail containing more than 22 carbons.

Genes annotated directly (7):
- ACB1 (long-chain fatty acid transporter ACB1): involved in, IMP PMID:11294913
- ELO1 (fatty acid elongase ELO1): involved in, IBA
- ELO2 (fatty acid elongase ELO2): involved in, IMP PMID:23325927; IBA; RCA
- ELO3 (fatty acid elongase ELO3): involved in, IMP PMID:23325927; IBA
- IFA38 (ketoreductase): involved in, IMP PMID:23263984; RCA
- PHS1 (enoyl-CoA hydratase PHS1): involved in, IBA; RCA
- TSC13 (trans-2-enoyl-CoA reductase (NADPH) TSC13): involved in, IBA; RCA

Identifier: GO:0042761
Synonyms: very-long-chain fatty acid anabolism; very-long-chain fatty acid biosynthesis; very-long-chain fatty acid biosynthetic process; very-long-chain fatty acid formation; very-long-chain fatty acid synthesis
Parent terms: is a very long-chain fatty acid metabolic process; is a fatty acid biosynthetic process
